# Decreased Susceptibility To Induced Choroidal Neovascularization MP:0003434

Organism: Mus musculus
Source: Enrichr library MGI Mammalian Phenotype Level 4 2024
Set type: genes associated with a phenotype
Resource: http://www.informatics.jax.org/

Genes (9):
- Nos1 (nitric oxide synthase 1, neuronal)
- Adam15 (ADAM metallopeptidase domain 15)
- Icam1 (intercellular adhesion molecule 1)
- Il10 (interleukin 10)
- Plat (plasminogen activator, tissue)
- Plg (plasminogen)
- Itgb2 (integrin beta 2)
- Plau (plasminogen activator, urokinase)
- Nos2 (nitric oxide synthase 2, inducible)
